Organism: Mus musculus
Source: Enrichr library MGI Mammalian Phenotype 2017
Set type: genes associated with a phenotype

Genes (14):
- Atp8a2 (ATPase, aminophospholipid transporter-like, class I, type 8A, member 2)
- Camk2b (calcium/calmodulin-dependent protein kinase II, beta)
- Clcn1 (chloride channel, voltage-sensitive 1)
- Csmd1 (CUB and Sushi multiple domains 1)
- Fgf9 (fibroblast growth factor 9)
- Gng8 (guanine nucleotide binding protein (G protein), gamma 8)
- Hipk2 (homeodomain interacting protein kinase 2)
- Hspd1 (heat shock protein 1 (chaperonin))
- Nmnat2 (nicotinamide nucleotide adenylyltransferase 2)
- PCDHG
- Prnp (prion protein)
- Scn8a (sodium channel, voltage-gated, type VIII, alpha)
- Sfswap (splicing factor SWAP)
- Shank2 (SH3 and multiple ankyrin repeat domains 2)

Gene set: MP:0003491 abnormal voluntary movement
